Acne
Homo sapiens, Enrichr library PheWeb 2019

Set type: genes mapped to variants associated with a trait
Resource: http://pheweb.sph.umich.edu/

Genes (17):
CYRIA, SLC5A12, ARHGAP31, KIRREL3, AJAP1, AIG1, ENPP3, PCDH18, STX8, TBC1D5, NRXN3, RBFOX3, CELF2, BHLHE23, DTWD2, FAM181A, PGBD5
